LINC02544
Homo sapiens, Enrichr library lncHUB lncRNA Co-Expression

Set type: genes whose expression correlates most with the named gene across public RNA-seq samples
Resource: https://amp.pharm.mssm.edu/lnchub/

Genes (100):
HTRA1, TRPS1, COL1A1, COL5A1, IRX5, FBN1, CTHRC1, THY1, CILP, MAPKAPK2, SULF1, PDGFRL, GALNT6, COL16A1, ITGA11, COL3A1, GGPS1, COL5A2, AEBP1, ITGB5, ADAM12, GALNT10, PODN, FN1, SPARC,
COL11A1, CMTM3, CDH11, COL1A2, LRRC17, DEGS2, SPOPL, COL6A3, OMD, PRLR, LOXL1, LRRC15, GATA3, MMP11, OLFML2B, CORIN, INHBA, COPZ2, UBTD2, GLT8D2, CRISPLD2, LMCD1, THBS2, ANTXR1, CCN4,
ZNF469, COL6A1, CLPSL2, GLI3, MXRA8, CALHM5, MXRA5, TMEM119, BGN, PLXDC2, HTRA3, LUM, ASPN, SFRP2, PLPP4, CERCAM, GPX8, COL12A1, FGF14, MATN3, SLC35D4, KIF26B, PODNL1, THBS1, POSTN,
ISLR, ADAMTS2, PPIC, COMP, NTMT2, PRRX1, TGFB3, FAP, VCAN, C1QTNF6, MRC2, COL8A2, COL10A1, P4HA3, KIAA0040, SUSD3, COL6A2, GXYLT2, PDGFRB, ITGBL1, MMP2, ADAMTS12, COL8A1, LMX1B, RCN3
